# ZNF141 (zinc finger protein 141)

Organism: Homo sapiens
Source: ChEA3 tissue library, upper GI
Content: genes co-expressed with the factor in samples of this tissue

Co-expressed genes (300):
RP11-44F21.4 RPS10P28 PCMTD1P2 ATP5PDP4 RP3-405J10.5 RP11-365D9.1 FBXL13 RP11-392P7.1 LYN SINHCAFP2 WFDC2 FSTL4 AC073135.8 CICP6 NAP1L4P1 SIDT1 RPEL1 RP11-543B16.1 PRR5L RPL35P1 RAX2 SH3RF2 PAOX TM9SF3 AP000769.1
CHN2 ACTR3C ALOX5 MAPDA PCF11 KCTD9P4 RP11-377D9.1 SLC6A8 RPL21P7 SUMO4 UBE2L5 SPAG4 RP11-102M11.1 RP11-550C4.4 ZSWIM3 SYNGR2 TNFSF11 TRIP11 AC004556.1 RNASET2 FUT3 NRIP1 GAPVD1 ALCAM GTF2IRD1P1
UCHL3 SLC13A3 NBEA DNAJC16 AKAP1 PIKFYVE CEP70 NUCLEOLINP1 RPL32P3 SCGB1A1 RP11-546M4.1 ANKZF1 RP11-678L1.1 PISD AQP4 RAB11FIP1 ERV3-1 METTL2B DBIL5P2 WWC2 FAM86EP TFF3 NMNAT1 PHF7 MIA3
C4orf36 OMA1 MS4A4E AC004813.1 MTMR3 HSP90B2P NKAPD1 ZFYVE1 PEX3 PKNOX1 RPL7P41 FANCC TGDS RIF1 ERLIN2 PRKCD GAGE1 RP11-341N2.5 ZNF613 KIAA0753 ISG20 CARNMT1 GGPS1 MPP7 CD58
INTS2 MBL1P KRT42P NXF4 ELF5 ZNF782 CDC20B ZNF248 BRD7P2 UBR2 AC091493.1 CRACR2B ABRACL PRR13P5 RAB3IP STK35 CARHSP1 SCARF1 HERC1 ZNF347 CLDN19 ZNF253 ZNF154 HSFY1 ZBTB5
TPST2 GPR180 AC022182.2 RPS18P12 RP3-370M22.8 TBX1 BLACE MDM4 USP33 DUS2 JRK AL023806.1 HNRNPA1P3 GREB1L RP11-52B19.10 ZC3HC1 SYTL4 MPV17L NPIPB4 FTCDNL1 NR3C2 CEACAM6 CCDC125 CTD-3105H18.14 FGD2
LARP1B SLC12A7 CAMK1D DOP1B GALNT7 RGCC TM9SF2 POMP ZNF502 PGM3 PRR19 SMG1 TOP1 SLC22A4 FAM221A ERCC8 MAP4K1 STRBP RP3-509L4.3 USP15 RBM5 CHST9 DHRS12 RIMKLA CCDC60
HAUS5 ZNF605 AC073072.1 RP11-166B2.1 PDE1B CNTD1 PLA2G10 SEC63 ZNF562 TRIM66 GRIPAP1 ADSL MAGEL2 ZNF486 CAB39L LCN12 SMIM31 CFAP119 CTD-2349B8.1 PITPNA UQCC2 HIP1R BDP1 MPLKIP TRIM69
KCNS3 FLRT1 DSP CD46P1 RICTOR HHIPL1 PSMC3IP TPT1P8 ABCA6 GSDMB ABC13-47656900H15.1 CD2AP HLA-L ABRA IRAK2 MAP3K5 FRG2B PUM1 FAM219B P2RX6 ZNF518A NUDT4 NINJ2 SYNGAP1 ZNF124
TMEM115 TPSG1 ZFP41 ZNF114 AGMAT MTURN ATP11C KANSL1L TTC27 CLK2 INGX AC093642.5 NADK GATA1 ICE2 ZNF772 SOS1 LNPEP CTC-543D15.1 CA1 ATF5 APBB2 MKLN1 UBE2Q2P2 SELENOF
ABCB10 TMEM63A SMG1P1 RBM25 ZNF775 SIL1 AKR1B15 RP9 ZNF589 DIS3L2 LNX2 AGA SEMA6B MAN2A2 CCNT1 INPP5J MACC1 PIGA ADGRL2 ATM HMGN1P8 GPRC5C GJA9 DCTN5 SORL1
ZBTB37 FCAR NBPF19 MTARC2 PARG CHST2 DYNAP SYNE2 ZNF37A SEPTIN14P19 KIAA0586 IL2RA TMEM229B DAPK2 NDST2 NPHP3 ARVCF NUDCD1 NATD1 MARCHF3 ZSCAN5A PIGO CAPRIN2 SIAH2 CTD-3006G17.2
